Organism: Candida albicans SC5314
Source: Gene Ontology annotations
Aspect: cellular component
Evidence codes: IBA biological aspect of ancestor

Genes annotated directly (3):
- BRN1: part of, IBA
- SMC4: part of, IBA
- YCS4: part of, IBA

GO term: condensin complex
A multisubunit protein complex that plays a central role in chromosome condensation in meiosis and mitosis.
Identifier: GO:0000796
Parent terms: is a protein-containing complex; part of chromosome
